Relations of Homo sapiens POTEC in curated interaction databases, through Pathway Commons

POTEC interacts with BAG1 (IntAct/BioGRID) [PMID 28514442, 33961781]; CEP83 (IntAct/BioGRID) [PMID 28514442, 33961781]; CSNK1A1 (IntAct/BioGRID) [PMID 28514442, 33961781]; FAM83B (BioGRID) [PMID 33961781]; FAM83F (BioGRID) [PMID 33961781]; HERC3 (IntAct/BioGRID) [PMID 28514442, 33961781]; HMMR (IntAct/BioGRID) [PMID 28514442, 33961781]; POTEB3 (IntAct/BioGRID) [PMID 28514442]; POTED (IntAct/BioGRID) [PMID 28514442, 33961781]; POTEF (IntAct/BioGRID) [PMID 28514442, 33961781]; POTEG (BioGRID) [PMID 33961781]; USP7 (IntAct/BioGRID) [PMID 28514442, 33961781].